O-acetyl-ADP-ribose deacetylase activity
Canis lupus familiaris, Gene Ontology annotations

Catalysis of the reaction O-acetyl-ADP-ribose + H2O = ADP-ribose + acetate. Removes the acetyl group from either the 2'' or 3'' position of O-acetyl-ADP-ribose.

Identifier: GO:0061463
Parent terms: is a deacetylase activity; is a carboxylic ester hydrolase activity
Aspect: molecular function
Evidence codes: IEA electronic annotation

Genes annotated directly (1):
- OARD1 (O-acyl-ADP-ribose deacylase 1): enables, IEA
